microRNA set: SSBP3
Species: Homo sapiens
Database: miEAA, miRTarBase mature

microRNAs (1):
hsa-miR-29b-1-5p
